Organism: Candida albicans SC5314
Source: Gene Ontology annotations
Aspect: biological process
Evidence codes: IBA biological aspect of ancestor

Genes annotated directly (1):
- XKS1 (xylulokinase): involved in, IBA

GO term: xylulose metabolic process
The chemical reactions and pathways involving xylulose, the ketopentose threo-2-pentulose.
Identifier: GO:0005997
Synonyms: xylulose metabolism
Parent terms: is a pentose metabolic process
